Organism: Homo sapiens
Source: Enrichr library Rummagene signatures
Set type: gene sets mined from supplementary tables of open-access papers
Resource: https://rummagene.com/

Labelled down (207):
RIN1, BRD2, CHRAC1, LGALS4, ZHX2, ZBTB47, IL20RA, CCPG1, ITGB5, HIGD2A, ZNF706, FOS, SFTA2, PSAT1, AGMAT, EPAS1, MCU, PDE4D, ELOVL6, SLC16A5, SLC35F6, DTX3, USH1C, RTP4, TRIM41,
HES1, BCAS1, HOXA11, RDH10, TM4SF4, ARSB, PLLP, CFB, SPAG1, COPS7A, ACSL5, UNC5A, CD22, SNRPA1, NHERF1, GFPT1, XBP1, EEPD1, CACNG6, MAP2K3, PLCL2, SPTSSB, NDUFC2-KCTD14, CYSTM1, SOCS3,
MUC20, NMNAT3, RBMX, ARL14, DIP2C, MAPK11, CDC42BPA, ITGA2, PARP14, PHF11, CA12, UNC13D, SAMD13, TMEM238, SFXN1, SPOCK2, STAT1, MICAL2, OCIAD1, ITSN2, MBNL3, EPHB4, CEBPG, NPC1L1, ZBTB7A,
ZMYND8, TRIB3, FNIP2, ADM2, GRIN2A, CDC50B, KLK11, SCX, TMBIM1, XPOT, SPNS2, IFITM2, VPS36, HIGD2B, ETV1, CHST4, PLBD1, MUC5AC, GREB1L, KAT5, ZFP36L2, GUCD1, ALOX5, HELZ2, FOSB,
MID1IP1, BAIAP2L2, PADI1, PPP1R15A, ST6GALNAC1, AGR2, TRIM14, ESRRA, TESC, CREB5, OXCT1, ADAP1, PLAU, CMPK2, CABP4, RHPN2, DDX60, S100A6, SH2D4A, DUSP5, ADAR, TRIOBP, RAPH1, ANXA4, TMEM184A,
SLC44A4, PCDHGA1, HNF4A, EPHA2, IFITM3, ISG20, TSKU, RGS2, ISG15, BHLHE41, FA2H, MX1, APOL6, EN2, ID1, PSPH, S100A14, DSEL, CORO2A, BANK1, NT5C3A, SYCP2, FXYD3, PLS1, CC2D2A,
SH3TC2, EGR1, PER3, ONECUT3, EPS8L1, TP53I11, ABHD17C, COBL, IFITM1, TACC2, WDSUB1, CARD11, FOXA3, PAK1, MYH14, MBP, MGLL, SPIRE1, ATP13A4, AHR, CTTN, HK2, F2RL1, SYK, MOCOS,
SLPI, MID2, RHPN2P1, SDCBP2, CD82, STC2, PTGS2, HID1, SLK, CEP170B, CLDN23, PARP9, TGFA, MX2, DUSP1, F3, B3GNT3, GALC, NMI, EPS8L3, MYO5C, ZDHHC14, IBTK, CYP4V2, SHROOM1,
EIF2AK2, NDUFC2, SLC6A14, HOXC6, PDZK1IP1, DUSP6, IL1RN

Gene set: PMC8820466-NIHMS1759623-supplement-Supplementary Table 4.xlsx-Sheet1-down-regulated Targets
Study: PMC8820466
